# L-homocysteine catabolic process

Organism: Candida albicans SC5314
Source: Gene Ontology annotations
Aspect: biological process
Evidence codes: IBA biological aspect of ancestor

The chemical reactions and pathways resulting in the breakdown of L-homocysteine, the amino acid alpha-amino-gamma-mercaptobutanoic acid.

Genes annotated directly (1):
- LAP3 (bleomycin hydrolase): involved in, IBA

Identifier: GO:0043418
Synonyms: homocysteine breakdown; homocysteine catabolism; homocysteine degradation
Parent terms: is a sulfur amino acid catabolic process; is a amino acid catabolic process; is a homocysteine metabolic process; is a non-proteinogenic amino acid catabolic process
